Breast
Mus musculus, miEAA, TransmiR Tissues precursor

microRNAs (865):
mmu-let-7a-2, mmu-let-7b, mmu-let-7c-1, mmu-let-7c-2, mmu-let-7e, mmu-let-7f-2, mmu-let-7g, mmu-let-7i, mmu-mir-100, mmu-mir-101a, mmu-mir-101b, mmu-mir-101c, mmu-mir-103-1, mmu-mir-103-2, mmu-mir-106a, mmu-mir-106b, mmu-mir-107, mmu-mir-10b, mmu-mir-1190, mmu-mir-1191b, mmu-mir-1192, mmu-mir-1195, mmu-mir-1197, mmu-mir-1198, mmu-mir-1199,
mmu-mir-12178, mmu-mir-12180, mmu-mir-12181, mmu-mir-12182, mmu-mir-12183, mmu-mir-12184, mmu-mir-12185, mmu-mir-12186, mmu-mir-12187, mmu-mir-12188, mmu-mir-12191, mmu-mir-12192, mmu-mir-12193, mmu-mir-12194, mmu-mir-12196, mmu-mir-12197, mmu-mir-12199, mmu-mir-12200, mmu-mir-12201, mmu-mir-12202, mmu-mir-12204, mmu-mir-12205, mmu-mir-122b, mmu-mir-124-2, mmu-mir-1249,
mmu-mir-124b, mmu-mir-125a, mmu-mir-125b-1, mmu-mir-125b-2, mmu-mir-1264, mmu-mir-126a, mmu-mir-126b, mmu-mir-1271, mmu-mir-128-1, mmu-mir-129-1, mmu-mir-129-2, mmu-mir-1291, mmu-mir-1298, mmu-mir-1306, mmu-mir-130a, mmu-mir-130b, mmu-mir-130c, mmu-mir-132, mmu-mir-133b, mmu-mir-135b, mmu-mir-139, mmu-mir-140, mmu-mir-141, mmu-mir-143, mmu-mir-145a,
mmu-mir-146b, mmu-mir-147, mmu-mir-148a, mmu-mir-148b, mmu-mir-149, mmu-mir-151, mmu-mir-152, mmu-mir-153, mmu-mir-15a, mmu-mir-15b, mmu-mir-16-1, mmu-mir-16-2, mmu-mir-1668, mmu-mir-17, mmu-mir-181a-1, mmu-mir-181b-1, mmu-mir-182, mmu-mir-183, mmu-mir-1839, mmu-mir-1843a, mmu-mir-1843b, mmu-mir-185, mmu-mir-186, mmu-mir-187, mmu-mir-188,
mmu-mir-1892, mmu-mir-1893, mmu-mir-1894, mmu-mir-1895, mmu-mir-1898, mmu-mir-18a, mmu-mir-18b, mmu-mir-1901, mmu-mir-1902, mmu-mir-1903, mmu-mir-1904, mmu-mir-1906-1, mmu-mir-1907, mmu-mir-190a, mmu-mir-190b, mmu-mir-191, mmu-mir-1911, mmu-mir-1912, mmu-mir-192, mmu-mir-1927, mmu-mir-1928, mmu-mir-1929, mmu-mir-1930, mmu-mir-1931, mmu-mir-1932,
mmu-mir-1933, mmu-mir-1934, mmu-mir-1936, mmu-mir-1938, mmu-mir-193a, mmu-mir-193b, mmu-mir-194-2, mmu-mir-1941, mmu-mir-1942, mmu-mir-1943, mmu-mir-1945, mmu-mir-1946b, mmu-mir-1947, mmu-mir-1948, mmu-mir-1949, mmu-mir-1950, mmu-mir-1951, mmu-mir-1953, mmu-mir-1954, mmu-mir-1955, mmu-mir-1956, mmu-mir-1958, mmu-mir-195a, mmu-mir-1960, mmu-mir-1962,
mmu-mir-1963, mmu-mir-1964, mmu-mir-1966, mmu-mir-1967, mmu-mir-1968, mmu-mir-196a-1, mmu-mir-196a-2, mmu-mir-1970b, mmu-mir-1970c, mmu-mir-1981, mmu-mir-1982, mmu-mir-199a-1, mmu-mir-199a-2, mmu-mir-19a, mmu-mir-19b-1, mmu-mir-19b-2, mmu-mir-1a-2, mmu-mir-1b, mmu-mir-200a, mmu-mir-200b, mmu-mir-200c, mmu-mir-203, mmu-mir-203b, mmu-mir-204, mmu-mir-205,
mmu-mir-206, mmu-mir-207, mmu-mir-20a, mmu-mir-20b, mmu-mir-210, mmu-mir-211, mmu-mir-212, mmu-mir-2137, mmu-mir-2139, mmu-mir-214, mmu-mir-218-1, mmu-mir-218-2, mmu-mir-219a-1, mmu-mir-219c, mmu-mir-21a, mmu-mir-22, mmu-mir-224, mmu-mir-23a, mmu-mir-23b, mmu-mir-24-1, mmu-mir-24-2, mmu-mir-25, mmu-mir-26a-1, mmu-mir-26a-2, mmu-mir-26b,
mmu-mir-27a, mmu-mir-27b, mmu-mir-2861, mmu-mir-28a, mmu-mir-28c, mmu-mir-290b, mmu-mir-292b, mmu-mir-297a-2, mmu-mir-297a-3, mmu-mir-297a-4, mmu-mir-297b, mmu-mir-297c, mmu-mir-299a, mmu-mir-29a, mmu-mir-29b-1, mmu-mir-29b-2, mmu-mir-29c, mmu-mir-301a, mmu-mir-301b, mmu-mir-3057, mmu-mir-3058, mmu-mir-3060, mmu-mir-3061, mmu-mir-3062, mmu-mir-3063,
mmu-mir-3064, mmu-mir-3065, mmu-mir-3066, mmu-mir-3067, mmu-mir-3068, mmu-mir-3069, mmu-mir-3071, mmu-mir-3073b, mmu-mir-3074-1, mmu-mir-3074-2, mmu-mir-3075, mmu-mir-3076, mmu-mir-3077, mmu-mir-3079, mmu-mir-3081, mmu-mir-3082, mmu-mir-3083, mmu-mir-3083b, mmu-mir-3084-1, mmu-mir-3084-2, mmu-mir-3086, mmu-mir-3087, mmu-mir-3088, mmu-mir-3089, mmu-mir-3091,
mmu-mir-3092, mmu-mir-3093, mmu-mir-3094, mmu-mir-3095, mmu-mir-3097, mmu-mir-3098, mmu-mir-3099, mmu-mir-30a, mmu-mir-30c-1, mmu-mir-30c-2, mmu-mir-30d, mmu-mir-30e, mmu-mir-31, mmu-mir-3100, mmu-mir-3101, mmu-mir-3102, mmu-mir-3103, mmu-mir-3104, mmu-mir-3106, mmu-mir-3108, mmu-mir-3109, mmu-mir-3112, mmu-mir-3113, mmu-mir-32, mmu-mir-320,
mmu-mir-322, mmu-mir-323, mmu-mir-326, mmu-mir-329, mmu-mir-33, mmu-mir-330, mmu-mir-331, mmu-mir-335, mmu-mir-338, mmu-mir-339, mmu-mir-340, mmu-mir-342, mmu-mir-343, mmu-mir-344i, mmu-mir-345, mmu-mir-3471-1, mmu-mir-3473a, mmu-mir-3473c, mmu-mir-3473d, mmu-mir-3473e, mmu-mir-3473f, mmu-mir-3473g, mmu-mir-3474, mmu-mir-34b, mmu-mir-34c,
mmu-mir-351, mmu-mir-3535, mmu-mir-3547, mmu-mir-3552, mmu-mir-3569, mmu-mir-3572, mmu-mir-3618, mmu-mir-362, mmu-mir-363, mmu-mir-365-1, mmu-mir-374b, mmu-mir-375, mmu-mir-378a, mmu-mir-378b, mmu-mir-379, mmu-mir-380, mmu-mir-3960, mmu-mir-3962, mmu-mir-3965, mmu-mir-3967, mmu-mir-3968, mmu-mir-3971, mmu-mir-411, mmu-mir-421, mmu-mir-423,
mmu-mir-425, mmu-mir-429, mmu-mir-448, mmu-mir-449a, mmu-mir-449b, mmu-mir-449c, mmu-mir-452, mmu-mir-455, mmu-mir-466a, mmu-mir-466b-1, mmu-mir-466b-2, mmu-mir-466b-3, mmu-mir-466b-4, mmu-mir-466b-5, mmu-mir-466b-6, mmu-mir-466b-7, mmu-mir-466b-8, mmu-mir-466c-1, mmu-mir-466c-2, mmu-mir-466c-3, mmu-mir-466d, mmu-mir-466e, mmu-mir-466f-1, mmu-mir-466f-2, mmu-mir-466f-3,
mmu-mir-466f-4, mmu-mir-466g, mmu-mir-466h, mmu-mir-466i, mmu-mir-466l, mmu-mir-466m, mmu-mir-466n, mmu-mir-466o, mmu-mir-466p, mmu-mir-466q, mmu-mir-467a-1, mmu-mir-467a-10, mmu-mir-467a-2, mmu-mir-467a-3, mmu-mir-467a-4, mmu-mir-467a-5, mmu-mir-467a-6, mmu-mir-467a-7, mmu-mir-467a-8, mmu-mir-467a-9, mmu-mir-467b, mmu-mir-467c, mmu-mir-467d, mmu-mir-467e, mmu-mir-484,
mmu-mir-486a, mmu-mir-486b, mmu-mir-489, mmu-mir-491, mmu-mir-497a, mmu-mir-497b, mmu-mir-499, mmu-mir-500, mmu-mir-501, mmu-mir-503, mmu-mir-504, mmu-mir-5046, mmu-mir-505, mmu-mir-5098, mmu-mir-5100, mmu-mir-5101, mmu-mir-5103, mmu-mir-5104, mmu-mir-5104b, mmu-mir-5106, mmu-mir-5112, mmu-mir-5113, mmu-mir-5114, mmu-mir-5116, mmu-mir-5121,
mmu-mir-5122, mmu-mir-5123, mmu-mir-5124a, mmu-mir-5125, mmu-mir-5126, mmu-mir-5127, mmu-mir-5128, mmu-mir-5129, mmu-mir-5130, mmu-mir-5131, mmu-mir-5132, mmu-mir-5133, mmu-mir-5134, mmu-mir-5135, mmu-mir-5136, mmu-mir-532, mmu-mir-546, mmu-mir-5615-1, mmu-mir-5615-2, mmu-mir-5617, mmu-mir-5618, mmu-mir-5619, mmu-mir-5620, mmu-mir-5621, mmu-mir-5622,
mmu-mir-5623, mmu-mir-5624, mmu-mir-5625, mmu-mir-5626, mmu-mir-5627, mmu-mir-568, mmu-mir-5709, mmu-mir-5710, mmu-mir-574, mmu-mir-582, mmu-mir-592, mmu-mir-598, mmu-mir-615, mmu-mir-6236, mmu-mir-6241, mmu-mir-6336, mmu-mir-6344, mmu-mir-6345, mmu-mir-6349, mmu-mir-6352, mmu-mir-6353, mmu-mir-6359, mmu-mir-6367, mmu-mir-6368, mmu-mir-6369,
mmu-mir-6371, mmu-mir-6372, mmu-mir-6374, mmu-mir-6376, mmu-mir-6377, mmu-mir-6384, mmu-mir-6385, mmu-mir-6386, mmu-mir-6387, mmu-mir-6391, mmu-mir-6392, mmu-mir-6394, mmu-mir-6396, mmu-mir-6399, mmu-mir-6400, mmu-mir-6402, mmu-mir-6403, mmu-mir-6404, mmu-mir-6405, mmu-mir-6406, mmu-mir-6407, mmu-mir-6409, mmu-mir-6410, mmu-mir-6414, mmu-mir-6417,
mmu-mir-6418, mmu-mir-6516, mmu-mir-652, mmu-mir-653, mmu-mir-6537, mmu-mir-6538, mmu-mir-6539, mmu-mir-6540, mmu-mir-6541, mmu-mir-6546, mmu-mir-664, mmu-mir-669a-1, mmu-mir-669a-10, mmu-mir-669a-11, mmu-mir-669a-12, mmu-mir-669a-2, mmu-mir-669a-3, mmu-mir-669a-4, mmu-mir-669a-5, mmu-mir-669a-6, mmu-mir-669a-7, mmu-mir-669a-8, mmu-mir-669a-9, mmu-mir-669b, mmu-mir-669c,
mmu-mir-669d, mmu-mir-669d-2, mmu-mir-669e, mmu-mir-669f, mmu-mir-669g, mmu-mir-669h, mmu-mir-669i, mmu-mir-669j, mmu-mir-669k, mmu-mir-669l, mmu-mir-669m-1, mmu-mir-669m-2, mmu-mir-669n, mmu-mir-669o, mmu-mir-669p-1, mmu-mir-669p-2, mmu-mir-670, mmu-mir-671, mmu-mir-6715, mmu-mir-672, mmu-mir-674, mmu-mir-675, mmu-mir-676, mmu-mir-6769b, mmu-mir-677,
mmu-mir-678, mmu-mir-681, mmu-mir-686, mmu-mir-687, mmu-mir-688, mmu-mir-6896, mmu-mir-6897, mmu-mir-6898, mmu-mir-6899, mmu-mir-6900, mmu-mir-6901, mmu-mir-6902, mmu-mir-6903, mmu-mir-6904, mmu-mir-6905, mmu-mir-6906, mmu-mir-6907, mmu-mir-6908, mmu-mir-6909, mmu-mir-691, mmu-mir-6910, mmu-mir-6911, mmu-mir-6912, mmu-mir-6913, mmu-mir-6914,
mmu-mir-6915, mmu-mir-6916, mmu-mir-6917, mmu-mir-6918, mmu-mir-6919, mmu-mir-692-2, mmu-mir-692-3, mmu-mir-6920, mmu-mir-6921, mmu-mir-6922, mmu-mir-6923, mmu-mir-6924, mmu-mir-6925, mmu-mir-6926, mmu-mir-6927, mmu-mir-6928, mmu-mir-6929, mmu-mir-693, mmu-mir-6930, mmu-mir-6931, mmu-mir-6932, mmu-mir-6933, mmu-mir-6934, mmu-mir-6935, mmu-mir-6936,
mmu-mir-6937, mmu-mir-6938, mmu-mir-6939, mmu-mir-694, mmu-mir-6940, mmu-mir-6941, mmu-mir-6942, mmu-mir-6943, mmu-mir-6944, mmu-mir-6945, mmu-mir-6946, mmu-mir-6947, mmu-mir-6948, mmu-mir-695, mmu-mir-6950, mmu-mir-6951, mmu-mir-6952, mmu-mir-6953, mmu-mir-6954, mmu-mir-6955, mmu-mir-6956, mmu-mir-6957, mmu-mir-6958, mmu-mir-6959, mmu-mir-6960,
mmu-mir-6962, mmu-mir-6963, mmu-mir-6964, mmu-mir-6965, mmu-mir-6966, mmu-mir-6967-1, mmu-mir-6967-2, mmu-mir-6968, mmu-mir-697, mmu-mir-6970, mmu-mir-6971, mmu-mir-6973a, mmu-mir-6973b, mmu-mir-6974, mmu-mir-6975, mmu-mir-6976, mmu-mir-6977, mmu-mir-6978, mmu-mir-6979, mmu-mir-698, mmu-mir-6981, mmu-mir-6982, mmu-mir-6984, mmu-mir-6985, mmu-mir-6986,
mmu-mir-6987, mmu-mir-6988, mmu-mir-6989, mmu-mir-6990, mmu-mir-6991, mmu-mir-6992, mmu-mir-6993, mmu-mir-6994, mmu-mir-6995, mmu-mir-6996, mmu-mir-6997, mmu-mir-6998, mmu-mir-6999, mmu-mir-700, mmu-mir-7000, mmu-mir-7001, mmu-mir-7002, mmu-mir-7003, mmu-mir-7004, mmu-mir-7005, mmu-mir-7006, mmu-mir-7007, mmu-mir-7008, mmu-mir-7009, mmu-mir-701,
mmu-mir-7011, mmu-mir-7012, mmu-mir-7013, mmu-mir-7014, mmu-mir-7015, mmu-mir-7016, mmu-mir-7017, mmu-mir-7018, mmu-mir-7019, mmu-mir-702, mmu-mir-7020, mmu-mir-7021, mmu-mir-7022, mmu-mir-7023, mmu-mir-7024, mmu-mir-7025, mmu-mir-7026, mmu-mir-7027, mmu-mir-7028, mmu-mir-7029, mmu-mir-7030, mmu-mir-7031, mmu-mir-7032, mmu-mir-7033, mmu-mir-7034,
mmu-mir-7035, mmu-mir-7036a, mmu-mir-7036b, mmu-mir-7037, mmu-mir-7038, mmu-mir-7039, mmu-mir-704, mmu-mir-7040, mmu-mir-7041, mmu-mir-7042, mmu-mir-7043, mmu-mir-7044, mmu-mir-7045, mmu-mir-7046, mmu-mir-7047, mmu-mir-7048, mmu-mir-7049, mmu-mir-705, mmu-mir-7050, mmu-mir-7051, mmu-mir-7052, mmu-mir-7053, mmu-mir-7054, mmu-mir-7055, mmu-mir-7056,
mmu-mir-7057, mmu-mir-7059, mmu-mir-706, mmu-mir-7060, mmu-mir-7061, mmu-mir-7062, mmu-mir-7063, mmu-mir-7064, mmu-mir-7065, mmu-mir-7066, mmu-mir-7067, mmu-mir-7068, mmu-mir-7069, mmu-mir-707, mmu-mir-7070, mmu-mir-7071, mmu-mir-7073, mmu-mir-7074, mmu-mir-7075, mmu-mir-7077, mmu-mir-7078, mmu-mir-7079, mmu-mir-708, mmu-mir-7080, mmu-mir-7081,
mmu-mir-7082, mmu-mir-7083, mmu-mir-7084, mmu-mir-7085, mmu-mir-7087, mmu-mir-7088, mmu-mir-7089, mmu-mir-709, mmu-mir-7090, mmu-mir-7091, mmu-mir-7092, mmu-mir-711, mmu-mir-7115, mmu-mir-7116, mmu-mir-7117, mmu-mir-7118, mmu-mir-7119, mmu-mir-717, mmu-mir-718, mmu-mir-719, mmu-mir-721, mmu-mir-7212, mmu-mir-7213, mmu-mir-7214, mmu-mir-7215,
mmu-mir-7218, mmu-mir-7219, mmu-mir-7220, mmu-mir-7223, mmu-mir-7225, mmu-mir-7226, mmu-mir-7227, mmu-mir-7231, mmu-mir-7235, mmu-mir-7236, mmu-mir-7237, mmu-mir-7239, mmu-mir-7240, mmu-mir-7241, mmu-mir-7243, mmu-mir-744, mmu-mir-7578, mmu-mir-758, mmu-mir-759, mmu-mir-760, mmu-mir-761, mmu-mir-762, mmu-mir-763, mmu-mir-764, mmu-mir-7646,
mmu-mir-7647, mmu-mir-7648, mmu-mir-7650, mmu-mir-7651, mmu-mir-7652, mmu-mir-7653, mmu-mir-7654, mmu-mir-7655, mmu-mir-7656, mmu-mir-7657, mmu-mir-7658, mmu-mir-7659, mmu-mir-7660, mmu-mir-7661, mmu-mir-7662, mmu-mir-7663, mmu-mir-7664, mmu-mir-7665, mmu-mir-7666, mmu-mir-7667, mmu-mir-7668, mmu-mir-7669, mmu-mir-7670, mmu-mir-7671, mmu-mir-7672,
mmu-mir-7674, mmu-mir-7675, mmu-mir-7676-2, mmu-mir-7677, mmu-mir-7678, mmu-mir-7679, mmu-mir-7680, mmu-mir-7681, mmu-mir-7682, mmu-mir-7687, mmu-mir-7688, mmu-mir-770, mmu-mir-7a-1, mmu-mir-7b, mmu-mir-802, mmu-mir-804, mmu-mir-8090, mmu-mir-8092, mmu-mir-8093, mmu-mir-8094, mmu-mir-8095, mmu-mir-8097, mmu-mir-8098, mmu-mir-8099-1, mmu-mir-8100,
mmu-mir-8101, mmu-mir-8102, mmu-mir-8103, mmu-mir-8104, mmu-mir-8105, mmu-mir-8106, mmu-mir-8107, mmu-mir-8108, mmu-mir-8109, mmu-mir-8110, mmu-mir-8111, mmu-mir-8112, mmu-mir-8113, mmu-mir-8114, mmu-mir-8115, mmu-mir-8116, mmu-mir-8118, mmu-mir-8119, mmu-mir-8120, mmu-mir-872, mmu-mir-873a, mmu-mir-874, mmu-mir-876, mmu-mir-877, mmu-mir-879,
mmu-mir-9-1, mmu-mir-9-2, mmu-mir-9-3, mmu-mir-92a-1, mmu-mir-92a-2, mmu-mir-92b, mmu-mir-93, mmu-mir-96, mmu-mir-9718, mmu-mir-9769, mmu-mir-98, mmu-mir-99a, mmu-mir-99b, mmu-mir-9b-1, mmu-mir-9b-3
